# apical junction assembly

Organism: Bos taurus
Source: Gene Ontology annotations
Aspect: biological process
Evidence codes: IBA biological aspect of ancestor; IEA electronic annotation; ISS sequence or structural similarity

The formation of an apical junction, a functional unit located near the cell apex at the points of contact between epithelial cells composed of the tight junction, the zonula adherens junction and the desmosomes, by the aggregation, arrangement and bonding together of its constituents.

Genes annotated directly (5):
- CLDN19 (claudin 19): involved in, IBA
- FBF1 (Fas binding factor 1): involved in, IEA
- RHOA (ras homolog family member A): involved in, ISS; IEA
- RHOC (ras homolog family member C): involved in, IEA; ISS
- WDR1 (WD repeat domain 1): involved in, IEA

Further genes annotated to more specific terms (14):
- TBCD (tubulin folding cofactor D)
- RAB13 (RAB13, member RAS oncogene family)
- OCEL1 (occludin/ELL domain containing 1)
- OCLN (occludin)
- CDH5 (cadherin 5)
- PECAM1 (platelet and endothelial cell adhesion molecule 1)
- CLDN3 (claudin 3)
- RAMP2 (receptor activity modifying protein 2)
- ECT2 (epithelial cell transforming 2)
- GRHL2 (grainyhead like transcription factor 2)
- PAK2 (p21 (RAC1) activated kinase 2)
- CLDN6 (claudin 6)
- CLDN1 (claudin 1)
- ARL2 (ADP ribosylation factor like GTPase 2)

Identifier: GO:0043297
Synonyms: apical junction complex assembly
Parent terms: is a cell-cell junction assembly
Child terms with annotated genes: bicellular tight junction assembly (14)
